# regulation of cardiac muscle hypertrophy in response to stress

Organism: Bos taurus
Source: Gene Ontology annotations
Aspect: biological process
Evidence codes: IEA electronic annotation

Any process that modulates the frequency, rate or extent of cardiac muscle hypertrophy in response to stress.

Genes annotated directly (1):
- BMP10 (bone morphogenetic protein 10): involved in, IEA

Further genes annotated to more specific terms (1):
- ATP2B4 (ATPase plasma membrane Ca2+ transporting 4)

Identifier: GO:1903242
Parent terms: is a regulation of cardiac muscle hypertrophy; is a regulation of cardiac muscle adaptation; is a regulation of response to stress
Regulates: regulates cardiac muscle hypertrophy in response to stress
Child terms with annotated genes: negative regulation of cardiac muscle hypertrophy in response to stress (1)
